ofloxacin CTD 00007052
Homo sapiens, Enrichr library DSigDB

Set type: genes related to a drug: targets, kinase assay hits, perturbation signatures and literature links
Resource: http://tanlab.ucdenver.edu/DSigDB/DSigDBv1.0/

Genes (24):
ITGB4 DRD3 SLC22A5 UGT1A3 DEPP1 CYP2C19 CYP2D6 IL1B SLC2A1 UGT1A7 CYP1A2 KLK7 HSD17B10 MMP13 UGT1A9 ASAH1 NUPR1 TDP1 CYP2C9 ABCB11 CYP3A4 SLC5A7 UGT1A1 PHYH
